Organism: Homo sapiens
Source: ChEA3 tissue library, brain
Content: genes co-expressed with the factor in samples of this tissue

Co-expressed genes (300):
LL22NC03-22A12.12, IGLV2-23, CR848007.5, RP11-928F19.3, RP11-275F13.3, SMG1, ZNF532, POGZ, CCDC88A, RBM22P3, CEP170, KMT2E, ARHGAP21, ZNF471, KMT2C, ASTN2, OR2C1, DDX17, KMT2A, UBR4, KIF1B, NCAM1, RP3-403A15.5, RPAP2, NBEA,
KIDINS220, DDX6, TCF4, TTC3, ANKRD36C, OGA, FSIP2, FOXG1, SULT1B1, JAKMIP2, SZT2, FAM241A, FRK, FAM228B, GPATCH8, NSD3, XAF1, CLASP1, AKAP6, ARID1A, CFLAR, ACVR2A, BLOC1S6, ADAMTSL3, YLPM1,
KIF21B, AC090958.5, KIAA1328, KYNU, SHISA9, ADD2, ANKRD36, RASEF, PNISR, TOP2B, WDPCP, ANK3, ZNF692, SCAND2P, SLC4A8, TIGD1, RPS20P23, PTPRS, TANC2, KPNA5, CHD2, ZNF292, WDR19, NR2C2, ERC1,
APOL4, BAZ2B, GATAD2B, LEUTX, MACF1, NTRK3, CHD9, CHD6, PEAK1, CLIP1, ZEB2, ATP9B, TP53BP1, PHIP, WDFY3, DYNC1H1, TMEM212, RP11-91P24.3, ZC3H11D, HECTD4, CYP3A5, JMJD1C, INTU, RBM5, FBXO15,
C4orf17, WNK1, MIPOL1, PGAP1, SMARCC2, KMT2D, RNMT, REL, TBC1D8B, CEP350, ZSCAN30, MYORG, ODF2L, PRRC2B, AFF4, TMEM45A, RP11-816B4.1, HERC1, ZNF638, BECN2, OR10J2P, SFT2D2, RASAL2, RAPGEF2, LHFPL7,
CREBBP, NEDD4, MED13L, UNC13B, STOX2, NFAT5, ZNF704, ZNF445, KCNE4, CCDC30, CCDC144A, NF1, SPTLC3, SETBP1, NUDT3, PUM2, MTCL2, ARF1P2, TRGVB, ZMAT1, PCM1, RP11-108F13.2, NAV3, CELF2, HIVEP1,
CFAP69, SPAG9, ADAM32, EP300, MIR9-1HG, NUMA1, ACOT11, ZBTB20, ANKRD36B, AKT3, PDE4DIP, WDR11, MAGI1, SRCAP, GRIK2, SYNE2, AP000769.1, SBF2, CCDC93, ZNF609, PCLO, HTN1, PRDM2, ERVW-1, SPIRE1,
AKR1B15, PLXNC1, CPLANE1, ARID1B, MPPED2, ANKRD12, PARP15, SCN3A, AL023806.1, CHD3, RP11-536C10.3, UBN2, ROBO2, KLRD1, PHC3, NCOA1, RBM25, FMNL2, PARP6, PPFIA2, MAP4K4, NOPCHAP1, UNC79, VPS13C, CCDC125,
SMARCA2, MTND1P2, TAOK1, SHPRH, CAMSAP2, BLTP1, HYDIN2, VPS13B, MATR3, BDP1, UBR5, GOLGB1, LRP8, ASB3, TRIO, E4F1, SATB2, FUT9, CH17-472G23.4, TRIM2, GSE1, SMCHD1, HERC2, SRRM4, SMG1P5,
DPYSL2, RGPD6, PKD1P6, MAGI2, MAB21L3, FRY, MPDZ, CSMD2, NEXMIF, KAT6B, MYLK3, RNF103, KIAA1549, SON, HTN3, OSBPL2, ZNF37A, TCAF1P1, NFIA, ZNF814, OBSCN, CLN5, APC, CSPG4P12, GRIA1,
EPHA5, SUGP2, FLRT2, RERE, ANKRD28, C2CD5, WDR27, SETD2, BICD1, OGT, TCAF2, AFDN, RP11-206L10.2, NCOR1, MTSS1, SOD2, AC024560.3, KSR1, ZC2HC1A, TNIK, USP34, XRN1, DMD, B4GALNT2, KANSL1,
REV3L, CELSR3, ANKRD36BP2, ABCC9, CREB5, BRD10, NEDD4L, SOS1, FCRL5, MORC4, RALGPS1, PPIP5K2, WASH5P, TCAF1, PLXNA4, BOD1L1, MAP2, ZNF37BP, TMEM163, SLC25A36, REXO1L1P, SPTAN1, HUWE1, HECW1, PVRIG

Transcription factor: SPEN (spen family transcriptional repressor)
